polyhydramnios, megalencephaly, and symptomatic epilepsy
Rattus norvegicus, Rat Genome Database disease ontology annotations

A syndrome characterized by polyhydramnios, distinctive craniofacial features, infantile-onset epilepsy, hypotonia, macrocephaly, and global developmental delay that has material basis in homozygous mutation in the STRADA gene on chromosome 17q23.3.

Identifier: DOID:0070511
Synonyms: PMSE; PMSE syndrome; Pretzel syndrome
Parent terms: is a autosomal recessive disease; is a epilepsy; is a syndrome; is a polyhydramnios; is a Macrocephaly; is a Psychomotor Disorders
Evidence codes: ISO sequence orthology

Genes annotated directly (1):
- Strada (STE20 related adaptor alpha): ISO from CTD; ISO from OMIM; ISO from ClinVar PMID:16199547
